UBA2 (Homo sapiens): relations recorded in curated interaction databases

UBA2 interacts with ACE2 (BioGRID) [PMID 34709727, 36057605]; ACIN1 (BioGRID) [PMID 35831314]; AHCYL1 (BioGRID) [PMID 22939629]; ARHGAP24 (BioGRID) [PMID 36168627]; ARIH1 (BioGRID) [PMID 22863883]; ATP6V1B2 (BioGRID) [PMID 22939629]; BAG1 (BioGRID) [PMID 34428256]; BAG3 (BioGRID) [PMID 23824909]; BAP1 (BioGRID) [PMID 35446349]; BMI1 (IntAct) [PMID 34316702]; BRD4 (BioGRID) [PMID 32416067]; BRIX1 (BioGRID/HPRD) [PMID 16169070]; C9orf78 (BioGRID) [PMID 35241646]; CAD (BioGRID) [PMID 35831314]; CALU (BioGRID) [PMID 22863883]; CAV1 (BioGRID) [PMID 34079125]; CBS (BioGRID) [PMID 22863883]; CBX3 (BioGRID) [PMID 34079125]; CCNF (BioGRID) [PMID 36114006]; CEBPG (BioGRID) [PMID 35831314]; CEP162 (IntAct/BioGRID) [PMID 26638075]; CFTR (IntAct) [PMID 26618866, 36012204]; CHEK1 (BioGRID) [PMID 26296656]; CHMP4B (BioGRID) [PMID 31586073]; CHMP5 (BioGRID) [PMID 22939629, 26344197].
UBA2 interacts with CLIC4 (BioGRID) [PMID 26344197]; CLNS1A (BioGRID) [PMID 22939629]; COPS5 (BioGRID) [PMID 31950832]; CPNE5 (IntAct/BioGRID) [PMID 28514442, 33961781]; CTSC (BioGRID) [PMID 22863883]; CUL3 (BioGRID) [PMID 35563538]; DAXX (BioGRID) [PMID 32545337]; DERL1 (BioGRID) [PMID 28137758]; DUSP28 (BioGRID) [PMID 28675297]; DYNLT3 (BioGRID) [PMID 35831314]; E2F1 (BIND) [PMID 12808131]; EDEM3 (BioGRID) [PMID 28366632]; EGFR (BioGRID) [PMID 24797263]; EHBP1L1 (BioGRID) [PMID 35831314]; EHD4 (BioGRID) [PMID 22863883]; ERCC6 (BioGRID) [PMID 31722399]; ESRRA (IntAct) [PMID 18063693]; ESRRG (IntAct) [PMID 18063693]; ETV4 (BioGRID) [PMID 19307308]; FNDC3A (BioGRID) [PMID 32963011]; FOXK1 (BioGRID) [PMID 26344197]; FURIN (BioGRID) [PMID 34709727]; GOLGA4 (BioGRID) [PMID 35831314]; GRB2 (BioGRID) [PMID 35831314]; HAPSTR1 (BioGRID) [PMID 33660365].
UBA2 interacts with HERC5 (BioGRID) [PMID 35671810]; HLA-B (IntAct) [PMID 17353931]; HSD17B10 (IntAct/BioGRID) [PMID 29128334]; HSPA4 (BioGRID) [PMID 35831314]; HSPB1 (BioGRID) [PMID 26344197]; IKBKE (IntAct) [PMID 17353931]; IQGAP1 (BioGRID) [PMID 35831314]; IREB2 (BioGRID) [PMID 22863883]; LCA5 (IntAct/BioGRID) [PMID 26638075]; MCC (IntAct) [PMID 17353931]; MEOX2 (BioGRID) [PMID 32296183]; MYL1 (BioGRID) [PMID 22939629]; NAP1L1 (BioGRID) [PMID 22939629]; NDN (BioGRID) [PMID 32529326]; NEDD8 (BioGRID/HPRD) [PMID 10217437]; NEK7 (IntAct/BioGRID) [PMID 32707033]; NFS1 (BioGRID) [PMID 35831314]; NPEPPS (BioGRID) [PMID 35831314]; NPLOC4 (BioGRID) [PMID 22863883]; NR2C2 (BioGRID) [PMID 30463901]; NRBP1 (BioGRID) [PMID 35831314]; NTRK1 (BioGRID) [PMID 25921289]; OFD1 (IntAct/BioGRID) [PMID 26638075]; P4HB (BioGRID) [PMID 22863883]; PARK7 (IntAct/BioGRID) [PMID 15983381].
UBA2 interacts with PARP1 (BioGRID) [PMID 34079125]; PAX3 (HPRD) [PMID 17662948]; PCBD1 (IntAct) [PMID 20195357]; PCF11 (BioGRID) [PMID 26344197]; PDE12 (BioGRID) [PMID 22863883]; PDLIM5 (BioGRID) [PMID 22863883]; PGRMC1 (BioGRID) [PMID 31067491]; PKM (BioGRID) [PMID 22863883]; PLEKHA4 (BioGRID) [PMID 31091453]; PLIN3 (BioGRID) [PMID 22863883]; PPP1R7 (BioGRID) [PMID 35831314]; PPP2CA (BioGRID) [PMID 35831314]; PRKCZ (IntAct/BioGRID) [PMID 32707033]; PRKN (BioGRID) [PMID 35256949, 35509820]; PSMA1 (BioGRID) [PMID 26344197]; PSMA2 (BioGRID) [PMID 26344197]; PSMA3 (BioGRID) [PMID 26344197]; PSMA4 (BioGRID) [PMID 26344197]; PSMA5 (BioGRID) [PMID 26344197]; PSMB3 (BioGRID) [PMID 26344197]; PSMB4 (BioGRID) [PMID 26344197]; PSMD1 (BioGRID) [PMID 35831314]; RABGGTA (BioGRID) [PMID 22863883]; RAD18 (BioGRID) [PMID 27377895]; RAD23B (BioGRID/HPRD) [PMID 17662948, 22863883].
UBA2 interacts with RANBP2 (BioGRID) [PMID 26261240]; RANGAP1 (HPRD) [PMID 9920803]; RBCK1 (BioGRID) [PMID 35831314]; RBM8A (BioGRID) [PMID 35831314]; RNF169 (IntAct) [PMID 21252943]; RPS15A (BioGRID) [PMID 22939629]; RUFY1 (BioGRID) [PMID 35831314]; SAE1 (BIND/IntAct/DIP/BioGRID/HPRD) [PMID 9920803, 10187858, 10217437, 15546615, 15660128, 16189514 and 15 more]; SAR1B (BioGRID) [PMID 35271311]; SEPHS2 (BioGRID) [PMID 22939629]; SERBP1 (BioGRID/HPRD) [PMID 16679534]; SETX (IntAct/BioGRID) [PMID 24244371]; SHTN1 (BioGRID) [PMID 22939629]; SNCG (BioGRID) [PMID 22939629]; SPAG9 (BioGRID) [PMID 35831314]; SRP14 (BioGRID) [PMID 22863883]; SRSF2 (BioGRID) [PMID 22939629]; SRXN1 (BioGRID) [PMID 22939629]; SSB (BioGRID) [PMID 22863883]; STMN2 (BioGRID) [PMID 22939629]; STUB1 (BioGRID) [PMID 35831314]; SULT1A1 (BioGRID) [PMID 22939629]; SUMO1 (BIND/IntAct/DIP/BioGRID) [PMID 9920803, 10217437, 12924945, 14673145, 15546615, 15660128 and 7 more]; SUMO1P1 (IntAct/BioGRID) [PMID 25416956]; SUMO2 (IntAct/BioGRID/HPRD) [PMID 16620772, 18063693, 32786267].
UBA2 interacts with SUMO3 (BioGRID/HPRD) [PMID 12924945, 16620772]; TACC3 (BioGRID) [PMID 22939629]; TAF1 (BIND) [PMID 12808131]; TCAF1 (BioGRID) [PMID 35831314]; TCEAL3 (BioGRID) [PMID 35831314]; TCEAL4 (BioGRID) [PMID 22863883]; TERF2IP (BioGRID) [PMID 34079125]; TEX101 (IntAct/BioGRID) [PMID 30097533]; THADA (BioGRID) [PMID 22939629]; TLE3 (BioGRID) [PMID 22939629]; TMPRSS2 (BioGRID) [PMID 34709727]; TOM1L2 (BioGRID) [PMID 22939629]; TRAF6 (IntAct) [PMID 17353931]; TRIM25 (BioGRID) [PMID 29117863]; TRIM28 (BioGRID) [PMID 29955894]; TRIM67 (BioGRID) [PMID 36215168]; TRIP6 (BioGRID) [PMID 22939629, 33961781]; TTC9C (BioGRID) [PMID 22939629]; UBC (BioGRID) [PMID 10217437, 28267209]; UBD (BioGRID) [PMID 31575873]; UBE2B (BioGRID) [PMID 22939629]; UBE2I (IntAct/BioGRID/HPRD) [PMID 9920803, 12641448, 16455490, 17353931, 17643372, 18063693 and 12 more]; UBE3A (BioGRID) [PMID 29511261]; UBQLN2 (BioGRID) [PMID 22939629]; UNK (BioGRID) [PMID 22939629].
UBA2 interacts with USP34 (BioGRID) [PMID 22939629]; USP5 (BioGRID) [PMID 35831314]; VCP (BioGRID) [PMID 35562734]; WAS (BioGRID) [PMID 26261240]; WDR11 (BioGRID) [PMID 26344197]; XPOT (BioGRID) [PMID 35831314]; YAP1 (BioGRID) [PMID 22939629]; ZDHHC5 (IntAct) [PMID 31402609]; ZFYVE19 (BioGRID) [PMID 22939629]; ZPR1 (BioGRID) [PMID 22863883]; ZRANB1 (BioGRID) [PMID 35944360].
UBA2 is in a complex with SAE1 (IntAct/CORUM) [PMID 9920803, 14681455, 19352404]; SUMO1 (CORUM) [PMID 9920803].